Organism: Aspergillus nidulans FGSC A4
Source: Gene Ontology annotations
Aspect: molecular function
Evidence codes: IBA biological aspect of ancestor; IEA electronic annotation

Genes annotated directly (4):
- ANIA_02238 (putative DnaJ domain protein Psi): enables, IEA
- ANIA_02738 (retrograde cargo receptor ERV46): enables, IEA
- ANIA_03463 (DnaJ and TPR domain protein): enables, IBA
- ANIA_04162 (TPR domain protein): enables, IBA

GO term: misfolded protein binding
Binding to a misfolded protein.
Identifier: GO:0051787
Parent terms: is a protein binding
